Transcription factor: Dref (DNA replication-related element factor)
Species: Drosophila melanogaster
Database: UniBind robust binding sites
Method: ChIP-seq peaks with a well-placed motif match, within 500 bases of a transcription start site

Genes with a site, most supported first (3407):
Creld ND-15 mRpL10 kis Dus1 smo CG17078 U2af38 Stip1 Ent1 CG11885 CG13692 dock CG3862 Tfb4 Vps29 Wdr62 Su(dx) lectin-22C Sec24CD Taf10b Taf10 CG2991 Ccdc85 alpha4GT1
Prp40 toc Fign CG8837 Pif1 CG31776 CG3407 TTLL4B Cep97 CG31957 Psf2 MFS18 Secp43 ND-B8 CG15443 Paris Fnta tank CG12194 Cf2 CG3008 His3.3A CG14036 Rpn11 Pgant5
CG5828 Nin Bub1 Vps52 Elp4 Lam Hel25E CG11030 chic ifc CG9135 CG9150 Pfdn1 CG9175 epsilonCOP KFase homer Rab30 Caper milt CG4502 LanB1 CG7115 asRNA:CR45008 CG34132
SmE Glyat Acbp1 Snx6 strat mtsh RpS13 CSN8 Wdr82 fy emb lncRNA:CR44991 Agpat2 prg dachs CG13096 lmgB lmgA CG9515 GlcAT-S CG4364 CG4537 CG34183 CG5885 CG4598
Pen RpL7 Ripalpha chico Pten da RfC3 SmB KdelR STUB1 INE-1{}6203 Ubc2 CG6724 Art8 dUTPase Reps l(2)gd1 CG6230 RfC38 CG4751 cmet crol JhI-21 RpL7-like CG34164
Rab3-GAP Rab6 Phae1 eRF3 SC35 bun Vha68-2 Yip1d1 mTor Vha68-1 CG9426 mRF1 beta'COP CG9302 p38b CG16890 S{}2327 Adat1 CG16865 Arpc1 Orc5 PolG2 Polr2C GatC CenG1A
mRpS23 mTTF asRNA:CR44850 Rab14 l(2)34Fd ck CG33679 stc CG3793 Ku80 PRL-1 CG46309 EndoGI crp Syx5 CG5861 mRpL4 chif CG4455 Hyls1 CaBP1 her Trpgamma grp squ
INE-1{}3318 VhaSFD BuGZ LSm7 Cse1 Lrch BicD Sgt Dhc36C mEFTs CG5674 ncm Ntf-2r bsf CG15160 ScpX CG17597 ssp3 Ttc19 Acn CG10561 Phb1 brat Polr1D Top2
cyst ref(2)P CG10462 Nf-YB CG10631 vls pr neb Taf13 nesd La RtGEF 1360{}4718 CG10949 Arpc2 CG31678 IKKepsilon Fs(2)Ket sky CG43739 pths Tsp39D Cul2 G6{}549 Marf1
Haspin lncRNA:CR45471 1360{}2541 lncRNA:CR44127 I{}5736 INE-1{}5796 BubR1 l(2)k09848 Trap1 Bap170 Dpit47 Adf1 CG17266 Rpp25 Rab2 Mob4 phtf Eb1 CG3420 ubl koi vimar CG17002 CG30156 Drat
Cyt-b5 lncRNA:CR44209 asRNA:CR45131 DCTN4-p62 U2A Gapdh1 PolZ1 sax Nop17l phr CG30383 nito CSN4 Cul4 udd Nup50 Asap gcl CG14767 stmA ana2 CG13751 Rad51D Rme-8 Myd88
CG1902 CG30338 hebe CG1663 Sec24AB CG1513 tea PIG-N mRpL42 14-3-3zeta RpLP0-like Pfk dmpd Syb CG11825 CG33474 RanBPM Caf1-105 CG11777 trsn Pef Nop10 mms4 CG30020 CG12391
CG42336 san Egm Buffy Roc2 CG13192 S2P CG43190 Zip48C PI31 rho-7 CG8298 CG8321 128up CG43191 Oda SmD3 CG8490 tRNA:His-GTG-1-3 CG8839 ana3 Lac fra Iswi Mvk
CG33672 CG8778 ZnT49B CG17574 AspRS Nmda1 NAT1 Cap-G TppII ND-MWFE Orc3 FLASH CG34315 AQP CG4627 cnn Golgin97 mip120 Roe1 mam RN-tre conv Sps1 tej CG8613
CG8617 Tfb1 Cpsf160 Asx tra2 CG10139 Rpn6 ave SMC2 Ercc1 row Khc-73 bdg Diap2 bug CG8366 Prosbeta1 Rrp42 CG8405 Rho1 CG8414 spin mrj asRNA:CR43898 CG15706
CG15701 CG4282 CG30096 wcd asRNA:CR44375 IntS8 tef tRNA:Ala-TGC-2-1 Prosalpha5 cnk Bap55 Lhr CG14478 qkr54B Tes CG4853 cyp33 RpL18A MESR4 Smurf CG30105 eIF3c CCHa1-R Snx16 CG4975
CG4984 OstDelta asRNA:CR44416 fab1 CG33981 pogo{}843 Ubc10 CG5033 Orai thr Mapmodulin CG5757 CG5098 pAbp CG5726 nopo mir-11182 FBtr0472930_df_nrg pen-2 Ote CG5174 slim Ttd14 tRNA:Gly-GCC-1-9 CG30122
tRNA:Trp-CCA-2-2 MFS15 Phb2 CG15117 botv hppy Fkbp12 CalpA hts EloC hrg Hacl CG11200 MED8 CG8929 Nnf1a HnRNP-K CG9945 Hil CG11180 FAM21 exu galla-1 shg cpa
mago Tmtc3 Magi CG9406 CG30389 LSm1 Xpd MFS16 Panx CG9485 Rae1 Tbp CG13501 Snp Plekhm1 mei-S332 Vrp1 Vps35 Rtf1 lncRNA:CR44759 CG4610 CG2852 RYBP robo1 CycB
Art7 CG43659 vir Golgin245 CG13551 lncRNA:CR44784 eIF2Bdelta roh Mtmr6 AIMP3 pita Alg3 eIF6 asRNA:CR45928 Pym Cpes CG5569 ken CG5339 Lpt Galphas Pask Phm Ak2 CG3163
HSPC300 snama mRpS17 Nop60B CG4612 Brca2 CG4622 ATPsynF CG3548 ND-19 CG30161 Usp15-31 FBgn0265193 RpL41 NaCP60E CG2765 CG3776 RpL19 zip CG6845 asRNA:CR45806 rno mri Atac3 Ptpmeg
mth klar BORCS6 CG13896 Usp10 trio CG9205 Nt5a Ctr9 Myo61F indra CG9166 Ptp61F hfp Psa cue Pcyt1 CG32313 PIG-Wb Gk2 Cht2 CG8001 Cdc37 dlt alpha-Spec
Mfap1 Spn dos CG12182 CG16985 MEP-1 CG42245 Non2 Mrtf PAN3 CG32486 Asciz CG32280 MnM Girdin Hsp83 CG14965 RpL28 eIF1 ZnT63C PIG-C CG12016 Dpm2 Ythdc1 CG12010
CG14971 Scsalpha1 enc CG14995 Ras64B Rop CG11586 VhaM9.7-a Syx17 HDAC1 Src64B Srp54k Gen l(3)psg2 Eaf6 DnaJ-1 CG10576 Txl sncRNA:CR43603 Bre1 PolE2 CG5592 fmt CG7376 D19B
CG43293 sfl Vps8 CG10077 CG9948 msl-3 BBS1 Cdc27 wrm1 wrm2 Srp19 qm pst Sec63 smid SMSr lqf CG7457 nmo Pop4 cert mkg-p CG13667 Tpt foi
GstO1 ergic53 Cdc6 CG5653 CG5021 Srp68 pix smg CG5087 Use1 Klp67A CG4452 eIF4E1 Shc Atat CG3448 ghi Ubc4 CG16711 I-2 Ciz1 iPLA2-VIA Rbfox1 CG11811 Apt1
Pi3K68D CG14130 CycA vers yps Sms INPP5E ArfGAP1 CG10616 Ptp69D SmD1 CG11263 INE-1{}2715 mRpL20 Icmt snoRNA:Me28S-A774b RpS12 Syx13 Tgi Ptip CG6650 endos Hsp110 asRNA:CR42871 nuf
RecQ5 dlp Helz GlyRS sstn Plp Cep135 Pdi CG7945 dop CkIIalpha-i1 CG12713 CG10516 Brr2 Diap1 CG5235 ClC-c Mo25 Abl Dab Dbp73D BS{}1017 kud Zcchc7 sina
Ogdh Fit2 CycT Pep CG7484 Ndfip Krn CG7430 MYPT-75D Capr Nufip Atg3 ftz-f1 lncRNA:CR45939 Cat fal INE-1{}4715 Deaf1 Fibp Usp32 Rab8 Nca CG7646 kug Lamtor1
FRG1 SCCRO4 Pex23 Rbbp5 eRF1 Prim2 Pcif1 CG3618 Pka-R1 CSN3 CG11456 CG10565 Ilk Trmt112 Pc Tsr1 Syx7 M6 Glg1 Wnk eIF2A P5CDh1 RpLP0 CG7130 Csp
H{}2194 Hem IleRS l(3)04053 CG7369 EMC4 lncRNA:CR45181 aux CG14641 CG9795 CG9776 INE-1{}3661 Cont CG14646 lost lncRNA:CR45187 eIF3a CG1074 INE-1{}3806 Karybeta3 eIF3f1 S{}1208 CG14657 Cdep Mms19
Kat60 CtsF asRNA:CR44019 Enoph Hph CG1172 POLDIP2 mia CG14671 CG12746 noi Vha26 Rga Atu MTA1-like Sec23 Wdr33 Xe7 Atg17 Madm Sym jagn Pak CG10286 TfIIFalpha
CG1024 gzl alphaTub84B Tailor CG10055 lap alphaTub84D Rtnl2 Prat Pbp95 CG11035 unc-45 CG7878 PolI asRNA:CR45549 CG9636 CG18749 CG33722 Sgt1 CG7483 Atg13 stck CG11737 Mkk4 SLIRP2
bel pyd ScsbetaA tgo D1 Ibf2 Ibf1 TrpRS Vps16A Aduk pasi2 CG8149 rump Ras85D Rlb1 mRpL47 CG8176 Kdm3 CG9393 Vps45 Kap-alpha3 Son Calr Scm trbd
dmt hyd Tti1 CG8478 Snap24 snoRNA:Psi18S-1275 RpS29 Fancl Npc2e TAF1B Invadolysin CG6325 Irp-1B Rrp46 Cap-H2 MED7 CG4820 RpS25 mRpL40 RpL24-like CG5276 wkd CG6791 Zaf1 CG14711
Sbf CG10038 CG5196 Dip-C sncRNA:649 pps CG18549 Past1 grsm Spc25 Paip2 yellow-f2 CG7488 l(3)87Df CG46280 CG46281 pic timeout Dpm3 B52 flfl Orc2 Afti ATPsynE HtrA2
mRpL11 Meltrin kibra VhaPPA1-1 CG42788 CG31344 Caf1-55 Set FBgn0263740 FBgn0263755 Cp190 CG4338 Fkbp39 Cyfip Surf4 CG31301 Ccm3 CG6136 Atx2 spn-E ND-23 CG5478 blp Rbf2 CG32856
IKKbeta CG5013 lncRNA:CR45212 Akt Mhcl Bin1 sra pad SF2 Manf CG14879 ema nonA-l Irc Sf3a1 bdwf Patr-1 GckIII Sur-8 osa CG7168 Mdh2 eIF1A Vps39 Polr1E
Wdr37 FBgn0264816 Mpc1 cdi CG5555 myd vib Aptx Ino80 subdued Hs6st MED25 Regnase-1 Orp8 Stat92E TFAM CG5412 EloB Srp14 Pi3K92E Cdk2 mir-995 FBtr0304199_df_nrg FBtr0304200_df_nrg Fancd2
RpS30 Rlip INE-1{}6233 Cortactin RhoGAP93B CG5793 slmb Smyd5 Oga CG3337 Nelf-A CG3308 lncRNA:Hsromega INE-1{}5764 pre-mod(mdg4)-T pre-mod(mdg4)-Z pre-mod(mdg4)-K pre-mod(mdg4)-L pre-mod(mdg4)-P pre-mod(mdg4)-J pre-mod(mdg4)-I pre-mod(mdg4)-B pre-mod(mdg4)-G pre-mod(mdg4)-H PolA1
Sar1 CG43342 Pfdn5 CG5346 CG17625 Gclm wge unk Rpn9 Hmgcr Rpt5 RanBP3 SdhD CG33111 eIF4G2 sba CG31141 CG13603 CG5902 Rab7 Epp SMC1 CG5510 twin cav
Spps CG13609 CG34290 Uck Pp1alpha-96A CG13623 ana1 Syx18 atl Ppox tok CG13630 asp polybromo CG5808 Saf-B CG7006 ssh Nmnat Hr96 EMC6 Ythdf bai CG11790 CG11791
Stt3B CG11839 shams CG11920 vig2 TTLL5 CG31510 Saysd1 Alg9 Nup358 GlnRS RIOK2 CG4553 MED28 XNP CG5116 CG42488 Npl4 Ssadh Tnks RASSF8 Lnk gro RpL34a Trmt61
His2Av ball ms(3)K81 Rb97D CG5815 gb PolA2 CG31064 CG3368 dsd Tusp Hsdl2 NSD BOD1 CG4951 Moca-cyp Hrb98DE jockey{}2957 WASp CG33203 Doa eIF4E6 CG1951 Pkc98E Slu7
Sirt7 asRNA:CR46107 Bicra Cul5 Atg14 Rpn2 Slbp Mesh1 Brd8 Cisd2 Usp1 CG2310 Diedel Trc8 alph Bub3 Cap-D2 Atg16 Zip99C CG34133 CG15525 CG11504 CG7920 janA Sry-alpha
Sry-beta RpL32 CG7943 RpS7 CG15535 mRpS18C CG15536 CG2224 CDase wts dj-1beta CG1542 Zwilch gammaCOP RpL6 CstF50 CG11563 CG1910 nero sip3 betaGlu heph Map205 gw Actbeta
TART-A{}4601 ninja-Dsim-like{}5478 HeT-A{}6281 HeT-A{}6282 ewg CG3777 CG13373 ebo CG3156 CG18273 spdi Hinfp CG13364 lncRNA:CR45475 Mybbp1A RpL36 su(sable) Dredd Roc1a SkpA Hmt4-20 su(w[a]) 412{}12 Naa30A CG11409
CG11417 CG12773 ssx Rab27 mei-38 inc CG14795 dor a6 trr mRpL16 CG11596 Pgd wapl ND-B14.5A Vinc fs(1)K10 kz CG2924 Raf z boi Zw10 Klp3A sgg
Spg7 Lint-O fs(1)Yb CG2701 CG2938 Glos lva Tip60 tyf mRpL33 norpA rb CHOp24 Alms1a pon CG32772 CG44774 snf Cdk7 spoon Mlc-c Pop1 mir-3645 FBtr0309643_df_nrg FBtr0309644_df_nrg
CG4119 Sirt4 Snx27 GAA1 mof rux MCTS1 Efr Spx Rbcn-3A Top3beta wuho CG3847 PpV CG3918 CG42340 Pat1 ND-ASHI Fum1 CG44303 CG14442 C3G pod1 Nf-YC xit
CG14434 fz4 unc-119 Atg5 Dok Hira bys RpS6 snz RpS14a Dhdds Ubr3 orion sws Upf2 CG1571 CG2116 Trxr1 Nrg CG12112 Trf4-1 Crag CG12659 Caf1-180 Rubicon
e(r) CCT2 mei-P26 CG12121 Larp7 mxc Cfp1 Aladin c12.2 c12.1 BCL7-like Zdhhc8 RpS28b Gga Ptpmeg2 l(1)G0289 flw Psf3 Neb-cGP CG2887 PPP4R2r Hmr CG2124 CG1628 ras
stx sesB Ant2 sofe CG2186 CG2076 Hsp60A Rpt3 CG11122 CDK2AP1 l(1)10Bb Gapvd1 Kap3 CG34348 Pa1 hop Tim8 dlg1 Ptp10D PhKgamma FucT6 mir-9370 FBtr0445463_df_nrg FBtr0445464_df_nrg CkIIbeta
CG10347 ATP7 Nrd1 CG1847 Usp7 Rab40 CG42258 mdu CG1463 Fpgs1 Tomosyn pira Agpat1 Flad1 sno CG15743 HDAC4 Remo CG1764 CG1622 Prx2 RpS15Aa CG1640 Rbp1-like Tim9a
CG11178 tth Tango2 CG2691 NFAT g Rtc1 CG32625 inaE mud CG14414 sbm CG32590 Flo2 eag CG9030 RpL37-1 CG5877 Top1 Prp5 shtd CG6294 CG6299 CG6340 cerv
CG7872 mRpL3 sordd1 CR44383 PGRP-LE Chc lncRNA:CR32582 INE-1{}3538 Myb CG46440 CG16952 shi exd eIF5 CG46312 Nipsnap UQCR-14 ERp44 CG3632 SWIP CG9992 CG4239 AnxB11 eIF2alpha FBgn0267912
SMC3 Ubc7 CG9784 Nup153 mbt CG32573 CG42512 r Nemp Axs Ubr1 RpS5a X11L RhoGAPp190 par-6 CG8188 raskol Socs16D Taf9 CG15814 Spt7 mnb Swt1 Nt5b Pgant7
Xrcc2 Ing3 CG7101 htk CG7322 Usp39 CG7326 Dora CG7332 Flacc CG7914 CG14194 Pfrx CG14200 ksh asRNA:CR44340 Idh3a CoRest RpS10b CG14220 CG14207 CG14210 Naa20A MKP-4 Ubqn
dome AP-1-2beta Alr Abcd3 CG12702 Rab35 Phf7 Rab10 CG17068 CG17065 HERC2 CG15456 RhoGAP19D Ntf-2 unc CG15445 Abca3 Rpt6 INE-1{}6146 Dd CG1486 dod slgA asRNA:CR45612 Usp2
wap CG12576 Cp110 S6kII asRNA:CR45009 Coa7 Rab21 ATbp Pus10 CG11555 mbm Spp nAChRbeta3 rempA uncNacbeta CG2794 Saf6 Pex12 PNUTS S ast Pino TBC1D23 Plap CG31922
cpb CG17660 mRpL48 CG15356 CG15362 Uch CG34174 Atxn7 asRNA:CR44982 Drp1 HemK2 Snapin Tnpo-SR CG8814 Ifrd1 NTPase lilli Ts Bem46 Chd1 okr CG3558 Sf3b2 CG17219 CG3702
CG17612 l(2)k05819 CG3652 Dim1 CG15432 Sfp24F lncRNA:CR45297 Gmd CG3792 tkv Coq6 eIF4A Fbw5 CG9147 Cpr Pez CG9536 Nhe3 Aatf SA1 Gas41 CG13775 CG3430 Atac1 Hmgcl
Sumo mdg1{}5628 mEFG1 Ndae1 CG5149 gudu Brd7-9 mts Rack1 Megf8 CG12375 CG8668 CG8475 CG8460 PGAP5 Pvr CG7840 Ostgamma Mettl14 CG17292 asRNA:CR45341 CG13384 Dad1 CG31898 CG13097
PIG-U Pka-C1 hoip Npc1a Prosalpha6 Utx CG5390 CG4968 gny Cnot4 Mdh1 Nse4 Grip75 CG6443 EMC3 Dpy-30L1 Vha16-5 CG12299 CG6729 Ge-1 CG33695 mre11 Dlg5 CG4970 CycY
CCT4 CG6153 CG15484 CG6180 Sfmbt CG5439 CG43925 Ski6 CG16812 Ing5 CG7099 TM9SF4 Smg5 THG Rnmt CIAPIN1 solo vas Mtr4 wek Tpr2 mdy CG31743 CG32832 CG34313
fws Lamtor3 GCS2beta CG5131 kel Socs36E CG10376 CG10343 CG10600 CG10428 Nedd8 Nak Tango6 CG31800 mib2 Catsup CG10470 l(2)37Bb Rpn3 Dus4 CG17343 AsnRS DCTN6-p27 Alp12 CG13085
Pax CG10195 CG13084 CG10194 CG18094 swm Ctu2 Top3alpha Hasp Pmvk Pomp Nbr G{}4812 Lamp1 1360{}504 Df31 CG2225 eEF2 step CG3651 lncRNA:CR46480 I{}6055 Nubpl lncRNA:CR43765 Ars2
gypsy12{}2213 Hsepi PGAP3 Mccc2 Cyp6u1 Ufsp1 Eaf CG11123 az2 INE-1{}3061 CG1602 PIG-G Rpt1 Gdap2 CG14764 CG2906 lig CG17977 uno Tmem63 coil Socs44A Pabp2 CG42516 Pbp49
kermit Lpin lncRNA:CR44068 Gasz FANCI Prp38 shrb lncRNA:CR45321 Camta Smyd4-1 Urod Uba1 Lsm11 Marc Sting Vamp7 Mef2 lncRNA:CR45324 TER94 Jra Fbl6 CG7741 Fpps CG7745 E(Pc)
MCPH1 Polr3B Prp8 Nup54 vis INE-1{}4971 Sin3A Galphaq CG45086 muskelin CG33792 Nup188 CG13148 CG13319 CG17019 GLaz Spt-I cbc cid bbc Nadk1b shot mRpL53 CG33155 AGO1
CtsL1 Rpn13 Prosap ReepB asRNA:CR44368 Polr1A Blos1 CG10151 ND-B15 Lap1 ckn aPKC CG8093 CG11808 Xpc CG8152 Vha36-1 CG8187 CG30094 Lis-1 Ptp52F CG4927 Ufm1 mute PIG-V
Ehbp1 CG8950 Mov10 EDTP CG30108 Uhg1 Dlish CG34195 aft lncRNA:CR44417 Dlip3 Nup75 CG42518 MED9 imd Dp1 CG10927 CG42697 mRpS28 CG5323 Atg7 Sec6 Gint3 CG42306 Sik3
CG15073 CG15099 CG15118 CG15111 CG7137 CG11961 hpo dgt3 CG10543 Sou RIC-3 Gar1 CG34396 tud tRNA:Gly-GCC-1-13 CG10494 ND-B12 CG9304 ari-2 Gp150 qkr58E-3 PolE4 qkr58E-2 qkr58E-1 mRpS29
CG4554 Cdk9 bonsai CG3732 CNBP Ice1 wmd levy Dcp-1 angel shu Snap29 CG5554 Mtpbeta SERCA CG10904 CG3065 mr PPP1R15 CG3907 Xxylt RpL12 lncRNA:CR44814 ocm CG3356
INE-1{}2873 CG11414 CG3663 key Orc4 CG12849 pain CG3760 Mtch CG34140 Mkp DIP2 wac Tudor-SN mRpL17 fwd CG32344 MED14 Sf3b3 snoRNA:Psi18S-1086 CG42554 msd5 PolD2 CG13933 CG2021
mRpL46 Patj Svil CG2162 CG16753 kst Drsl6 CG32262 mge CG10866 Fit1 Ack RfC4 CG1316 srw CG15019 CG11357 CG32243 Yod1 Klp64D bc10 TM9SF3 Sse Ppat-Dpck scny
mad2 tant MCU velo Sbds tow CTCF Quasimodo{}947 Quasimodo{}6174 Pdp1 pbl CG8281 RNaseX25 ldbr UbcE2M Dhps Rab19 Arl5 CG13671 Cpsf6 CG7182 GAPcenA Idh CG6983 rhea
GAPsec Zasp66 CG43783 orb2 mRpL12 Fdx1 CG3335 Naa60 CG10809 simj JIL-1 Ube3a CG7600 CG7394 Mob2 CG6083 PCID2 Pldn CG14135 CG32095 Pop2 CG6928 ssp CG11560 ND-SGDH
RhoGAP68F Nrx-IV eIF3l CG32112 Hip1 CG10948 Wbp2 CR14117 Cul6 CG11279 CG10222 flr Liprin-beta Vps36 stwl CG34039 asRNA:CR44843 CG5114 Prosbeta2 mRpL39 CG12316 CG7739 SCCRO CG12301 mrn
CG7650 DCP2 dbo roq mbf1 Rpn12 l(3)73Ah asRNA:CR45895 Su(P) CG4101 asRNA:CR45865 Baldspot CG7730 beg Pop5 CG7724 CG34250 Crtc MED19 mus304 Polr3D CG7341 CG32195 bora RpL26
arx CG6843 MESR6 CG33062 CG9300 Ltn1 asf1 l(3)76BDm Ccdc58 CG34116 Kap-alpha1 CG14104 trc CG32221 kto Rpn1 fbl CG5498 CG33969 Las Psn ppl CRIF SMC5 Alg11
CG7139 lncRNA:CR43995 INE-1{}2170 ArfGAP3 CG32452 BoYb lncRNA:CR46475 Cr1a{}1607 INE-1{}4532 Cr1a{}5145 gypsy8{}5279 vtd CG1103 Skp2 rpk Dlip2 Hus1-like ctrip Gnf1 Prosbeta2R2 CG1116 Polr2F CG14667 hd I{}5202
CG2519 CG2926 Dph4 RpL13A Spec2 Ufl1 CG1943 Taf7 EMC1 lds CG10445 CG9667 Arl8 CG7800 Arl2 COX7A Veneno CG7963 mRpS18A CG31460 tRNA:Tyr-GTA-1-8 CG8036 mRpL19 Cks85A TMEM216
CG9801 Nasp CCT7 Pif1B Pif1A CG11964 CG11970 RagA-B CG11975 E(var)3-9 CG11980 CG31100 beag Ada Vps15 ATP6AP2 alpha-Man-IIa Task7 CG9386 BckdhA CG9427 CG8319 p23 Pnn FBXO11
CG3909 Mical CG12811 ohgt pug CG14683 CG46459 CG6621 SdhC Tctp CG17734 CG5214 CG17230 Jupiter Kyat aurA CG3281 KLHL18 GCC185 Cog1 CG17207 Desat1 CG46427 trus CG31495
CG8461 put His4r SIDL CG12241 ATPsynO Tm1 MRG15 CG6171 asRNA:CR45891 tara Ttc1 CG14882 Pak3 Der-2 CG10340 Fas1 Arl6IP1 CCT3 Mettl4 CG14907 INE-1{}5717 CG18213 Trm7-32 Keap1
kuk m-cup Det alt CG7655 CG31249 pasi1 Ssdp CG7985 14-3-3epsilon CG7156 moi Ada2a Polr2D Tgs1 CG14312 CG8064 l(3)05822 Dlc90F CG31122 CG31229 PGS1 gwl Epg5 EndoA
gukh snRNP-U1-C FBgn0259704 FBgn0259705 CG5250 Polr2M Vha13 ClpX CG4360 Sirt2 CG31195 Atpalpha r-l rtet Sec15 Obp93a Ice2 SNF4Agamma aus mod(mdg4) sp3 FBgn0083984 Idh3b pit CG18596
CG34288 CG34376 CCT1 tHMG1 tHMG2 CSN6 Efa6 mRpL45 loco wake wfs1 Nup133 p53 CG31457 Rox8 CG5986 Myo95E TBC1d7 Spase22-23 BRWD3 Cftr CG6695 CG31125 CG31126 lili
CG34150 Osbp CG31109 Mocs2B Clbn Mocs2A CG11857 RpL27 CLS Tsp96F SppL CG6066 CG5880 wdb mino CG10011 Prp39 snoRNA:291 eEF1gamma CG2321 CG2006 CR31032 eIF2Balpha Vps13B CG7903
Sas-6 Axn RpS28a ZIPIC CG15561 Gcn2 Ugt35D1 Zmynd8 faf CG2126 Acf Mccc1 pan Crk Cr1a{}1703 PMCA Taf3 ND-49 Slip1 CG46466 CG11360 eIF4G1 PlexA CG11076 INE-1{}3380
G9a CG3038 CG3176 CR18166 fz3 CG16989 Rbf CG11398 CG3638 MTPAP Ns3 pck hfw CG3740 Adar prage CG14803 Pex5 CG4281 asRNA:CR44381 Nmd3 CG17776 pcx crn Grp170
tko Tsp3A Seipin eIF2Bbeta CG2694 CG2685 dwg CG14270 CG10803 CG2875 Vap33 Cmtr1 CG15375 CG3626 mir-982 mir-303 FBtr0304271_df_nrg FBtr0304529_df_nrg FBtr0472740_df_nrg CG3556 HLH4C mRpL30 Cbp80 Torsin Pp2C1
ctp HMS-Beagle{}2418 CG32767 dhd TrxT CG15930 Sas10 Rnp4F Tre1 CG3149 IntS6 raptor asRNA:CR44959 Josd Cdc7 CG3226 CG3184 CG14435 Tmf Cht11 CG4558 INE-1{}3556 CG4615 dpr14 hdm
Ykt6 mahe RpS14b CG2258 cyr CG2147 CG15343 CG1636 CG10555 PIG-T CG12123 Es2 CG15347 CG12081 Ogg1 Ppt1 Rbm13 CG7246 HP1b CG32708 CG7065 lncRNA:CR44517 NdufA3 INE-1{}4700 CG15317
Lst8 Naxe RhoU CG34408 CG2909 alpha-Man-Ia INE-1{}5324 sbr Pgls CG2202 CG1637 CG1582 CG15208 SrpRalpha Dlic rtv INE-1{}5882 Uba5 Spase25 CG2247 CG1703 Met RPA3 bif Vlet
Tango10 Hsc70-3 p24-1 CG1492 regucalcin Lsm12a CG4404 Brms1 CG4645 CG2200 Chpf CG4318 CG4332 Bap60 CG12096 Ndc80 BthD Nadsyn mus101 Mrgn1 CG11134 mRNA-cap mRpS25 INE-1{}2999 dah
HDAC6 CG9114 Ahcy Scamp Grip128 Alg14 mh Gmap CG9215 CG8097 HUWE1 CG8191 MagR CG12379 Arp6 CG11679 CG8206 Paf-AHalpha mRpS30 ArgRS CG8578 Gbeta13F tay vap CG12698
FBgn0259700 eas CG9917 CG32579 U2af50 PIG-Q mei-41 TH1 Cdc50 rngo CG34015 eIF4H1 RpS19a Rok CG13001 RhoGAP15B CG5004 CG8915 ND-24 corolla CG8142 Ucp4A CG32554 CG43229 CrebB
Nup35 Ulp1 Vav CG8010 pcm ND-18 Shawn Tim9b Pstk Rcd-1 Arp10 COX6B CG18809 CG33932 Rpp20 Hers Pp4-19C cactin Tak1 lncRNA:CR43838 CG1532 mst Zir CG3436 spen
CG33635 lncRNA:CR44218 Pi3K21B lwr Clp PGAP2 drongo CG13949 l(2)10685 CG14341 CG4896 CG17712 CG17648 CG4238 tRNA:Gln-CTG-2-3 aop CG10874 mio CG15386 CG42371 Rab5 Axud1 CG17221 cnir tRNA:Ser-AGA-2-4
CR44003 CG3277 Spindly IFT57 CG2818 CG31955 morgue Elp3 CG15439 RpL27A CG3225 mir-4910 FBtr0309739_df_nrg Rtnl1 CG31650 CG33995 CG44000 CG44001 RpL37A asRNA:CR45305 fusl cl CG7382 Cap-D3 CG31915
Oscillin sip1 CG11149 slmo IPIP lncRNA:CR44773 Ddr PDZ-GEF mmy Daxx Sec61alpha lncRNA:CR45463 IFT52 COX5B Nse1 Tsp Rca1 nop5 MME1 CG31908 CG13784 asRNA:CR44989 muc CG5973 Wwox
RpL36A Su(var)205 Ssb-c31a Scgalpha wol CG7810 CG7806 CG13390 CG17294 Aasdh Dh31 Mtpalpha CG13123 mtDNA-helicase Bka snoRNA:Me18S-A1576 Uhg2 RpS2 RpL13 Dref Ndf Trp1 eEF1delta bsk CG31717
Ufd4 CYLD nmd Usp14 CG4972 SamDC Sps2 CG17768 INE-1{}6202 Ir31a LSm-4 TfIIB Bug22 RluA-2 Cog4 CG6144 Fatp1 CG6700 ATPsynG SCAR TTLL4A Wdr59 Boh2 Tom70 CG5446
Trm1 Mgat3 Pect asRNA:CR44599 Hacd2 Eato Su(H) Uxt PolD3 Cul3 Cyt-c-p AspRS-m osi lncRNA:CR45462 cass CG10333 Jwa hook Dpm1 CG10137 CG10628 Dus3 Dm88{}4586 CG2493 CG2614
brun G5{}492 INE-1{}6139 Tif-IA mariner2{}1651 INE-1{}2133 CG40191 Max{}6542 RNASEK RpL38 p120ctn INE-1{}2739 CG12547 lncRNA:CR46478 INE-1{}4432 Doc{}590 INE-1{}2831 Atf6 CG10465 CG10395 CG17508 INE-1{}5080 INE-1{}5091 vlc CG7791
Gp210 Ttc7 bin3 jing lncRNA:CR46075 Debcl chk CG45092 Tsp42Ef Pgant3 CG11125 INE-1{}3053 CG17985 CG30491 mRpL52 CG12107 tor CG1941 slv Rs1 RagC-D CSN7 tRNA:Leu-CAG-1-1 FBgn0033356 Tom7
FBgn0053199 Dbp45A CG13742 CG8026 CG45085 Mad1 Drep2 Nt5c Not1 lncRNA:CR46257 CG12929 RpL31 GstT1 lncRNA:CR44285 CG30001 Orc6 Prosalpha7 CG1671 Etf-QO eIF3j CG1407 CG12129 COX7C magu sel
Cdc2rk CG12920 Ccs CG12895 CG12341 CG7222 Lsm10 RpS15Ab CG9067 Vhl ths Mgtor GalT1 CG34231 Hen1 CCT5 mIF3 lncRNA:CR44316 achi CG13151 Amph lncRNA:CR45279 Su(z)2 ValRS Kdm4B
mEFTu1 PheRS-m CG18324 CG12863 snoRNA:Me18S-C1366 Uhg5 CG7639 GPHR CG11807 CG8079 lncRNA:CR44463 Arf6 dup SRPK CG8195 Mlf ATPCL Tmem131 Ufc1 CG8388 CG8389 CG8399 Got1 krimp Cdk4
Dek Paip1 Dark CG9646 Sply CG6984 CG6550 Mtap eIF3b Patronin Oxp P32 rdgBbeta snoRNA:Me28S-G3081a stau Spn55B Dgp-1 CR45315 MetRS CG15084 Fak Spt5 CG7744 par-1 jockey{}858
PCNA sktl Prosalpha3 grau CG9346 CG15653 mRpL54 Rbpn-5 Xbp1 Isha asRNA:CR44724 eEFSec Acox57D-p TAF1C-like MESK2 Egfr CG30289 HmgZ Synj pgc T3dh rad50 px CG11362 RpS24
RpL23 DCTN3-p24 TM4SF CG3735 Chi MAN1 sei Rap2l CG4049 CG3253 spag CG42568 DnaJ-60 Ir60e CG13585 Nurf-38 Samtor CG16896 lncRNA:CR42719 CG3402 RabX6 CG32483 CkIIalpha-i3 CG42553 msd1
mu2 Cnb BtbVII rasp Larp4B CG12012 ntc IntS10 CG32264 CG12766 asRNA:CR43916 dikar INE-1{}6184 syd Srp9 HP4 CG8209 msk Arp3 mRpL36 Nmt ERR Atg18a Pex2 GstO2
Nelf-E RpL14 ValRS-m Hsp22 CG4080 MTF-1 CG3434 CG44838 CG3408 asRNA:CR45874 fry CG16717 SH3PX1 vsg Zasp67 Cdk8 hay CG34001 CG42535 ND-13B Aps CG32091 sunn RpL10Ab snoRNA:Psi18S-920
Tsen54 CG10418 sowah CG10973 Vps13D MICAL-like Srrm1 Spt20 CG8745 Meics ssp2 Nxf3 Nprl3 upSET INE-1{}3275 CG13454 AGO2 INE-1{}3386 INE-1{}3389 Ufsp2 AIMP2 mib1 SsRbeta Smn CR43727
Prosbeta6 Lasp CG43954 CG9705 mus302 CG9674 Gorab U4-U6-60K CG7564 sncRNA:641 CG4174 CG13380 tRNA:Pro-CGG-2-3 Indy CSN1b Prp6 Naxd CG14079 Chd3 hpRNA:CR33940 INE-1{}5190 Gbeta76C CG8765 CG14102 Ir76a
Gabat Tom20 Su(var)3-3 kin17 CG13248 CG5274 CG5199 Uhg8 FBgn0036998 CG32428 CG11396 CG3634 HIPP1 skd Pdss2 Polr3E CG10584 chb CG5664 VhaM9.7-b COX8 CG11247 Polr2H CG14561 CG7133
CG14450 CG11367 alpha-Cat INE-1{}4070 ND-MLRQ mir-4942 FBtr0309730_df_nrg Cr1a{}5908 lncRNA:CR46483 beta-Man INE-1{}3618 INE-1{}3619 Suv3 CG9853 cno mtd Pcmt Sec20 dgrn Rm62 CG1307 twr tRNA:Gly-TCC-1-2 CG31493 nxf4
alpha-Est1 CG17816 CG2747 CG10903 CG9630 tex mir-4918 FBtr0309673_df_nrg Dhod Sys1 CG8032 p tRNA:Arg-TCG-2-4 CG16734 bocks CG8312 PpD3 CG12948 Rpt3R Alg12 Mpi Art4 ATPsynepsilonL gammaSnap2 Nuak
sle CG31278 Mcm5 Art1 Leash Irbp mgr Ipo9 ninaG Sptz CG10898 CG6813 CG18764 CG6923 CG12213 GC1 Cyp9f2 CG5167 Pp1-87B NANS CG5961 Polr3C Vha55 Snx3 CG31342
yrt CG9922 Npc2b trx NK7.1 l(3)L1231 Rad17 BigH1 eff jvl Rrp6 CG33331 CG33332 Kpc1 CG42542 Spn88Ea Spn88Eb Mau2 Cog2 Trax CG34404 alpha-Man-IIb Sap47 CG4287 CG5516
mor Hel89B pnr Mic26-27 CG5916 mtSSB asun bor FBgn0038421 CG14883 Dhfr asRNA:CR46029 modSP Prx3 CG14322 CG31251 CG31360 Odj mTerf5 Non3 WRNexo Nup43 fru qin Mekk1
CG42613 dnk Smu1 Mrm2 Ire1 CG5180 DPCoAC RpS20 CG17271 Rab11 Trm7-34 Usp8 glec dnd CG6678 Mitofilin mRpL35 CG6015 Fadd CG45099 Rpn7 AP-2mu CG31156 mRRF2 Irp-1A
asRNA:CR45648 RNF220 VhaAC39-2 Rad60 EloA wda Pex11c CG10214 CG10375 snRNA:U1:95Ca Ndc1 Rpt2 CG13599 Gdh CG33108 Miro spas Tsc1 GatB p38a CG6178 CG6204 SMC6 mask jar
ash2 puf Polr2L Mink CG31111 stac bam Fur1 Vps33B Gnpat jigr1 Nf1 Sld5 CG14543 Tsp97E Hmu bigmax asRNA:CR46105 CG1647 CG11837 jockey{}1450 Naa40 CG18731 Prtl99C Acph-1
Nlp Nph CG2246 CG31021 cindr Chchd3 rod pygo CycG PlexB Cr1a{}4777 Arl4 lncRNA:CR46488 CG31998 Hcf Asator Ephrin ey MED26 1360{}1533 INE-1{}2078 asRNA:CR44029 INE-1{}3327 CaMKII Cadps
RhoGAP1A lncRNA:CR45473 tyn cin lncRNA:CR45474 CR46417 RpL22 lncRNA:CR44966 Lztr1 CG43867 CG3655 CG11403 fs(1)N DAAM png AMPKalpha Lrpprc2 sta CG32809 CR14798 Gcna MED18 CG14805 CG14817 arm
PIG-K east pn asRNA:CR44690 mRpL14 Mnt Parg Rala Tlk CR33221 HIP GlcAT-I NO66 CG4041 Hgsnat CG15465 rg lncRNA:CR45517 PGAP1 asRNA:CR45525 Rtel1 lin-52 Usp30 CG16721 CG32756
Grip Ubi-p5E lncRNA:CR45530 CG15891 CG3815 CG12219 Mcm6 CG3198 Pink1 sov lncRNA:CR43496 nonC CG43736 CG1677 NELF-B CG12155 Tom40 Acat1 ND-MNLL p115 CG45089 CR33222 snoRNA:Or-aca2 Gclc CG10958
alpha-PheRS CG2129 Gbeta5 sni otu CG33181 IntS4 Lim1 Moe jockey{}87 CG6999 Bx42 Arfrp1 Ost48 Dlip1 Zpr1 CG44532 lncRNA:CR45540 CG2889 nocte BTBD9 Atg8a feo CG2061 HP5
Evi5 prtp lncRNA:CR45618 CG10353 SelG Upf1 Chrac-16 Tango4 CG1824 Sec16 CkIalpha CG32647 hep lic CG32640 Coq5 CG1662 Ype CG1998 Set2 CG12177 CtsB amrt Dus2 Fbxl4
rut Eo Cox17 CG9123 CG6324 FBgn0259196 CG9213 INE-1{}3528 FBgn0259195 INE-1{}3529 sog CG9240 Polr3A sun MSBP CG15916 CycD CG32576 caz CG9915 CalpC CG9921 nonA para CG9902
INE-1{}4180 if mRpL22 CG9609 Sap30 Rai1 CG13005 CG4872 CG4928 CG4949 ninja-Dsim-like{}4222 mei-218 mei-217 baz CG42854 Ankle2 CG8289 CG5800 CG7772 Vps4 Mvb12 Taf8 ari-1 Helena{}4937 CG32547
asRNA:CR45714 Ggt-1 CG18259 CG6961 S6KL shop RhoGAP18B CG8034 Naa15-16 mRpS14 Tao e(y)3 Ranbp21 Elys Ssu72 Nup205 pico CG9581 CG9578 sw mal CG11710 CG1695 CG1529 Ddx56
INE-1{}6149 GCS2alpha INE-1{}2002 CG14621 CG14613 invader1{}3257 su(f)
